GO Biological Process Annotations 2025
Organism: Homo sapiens
Source: Harmonizome
curated annotations of genes with biological processes

response to glucagon: ADCY8, CREB1, CRY1, GCG, GCGR, GNAS
  Any process that results in a change in state or activity of a cell or an organism (in terms of movement, secretion, enzyme production, gene expression, etc.) as a result of a glucagon stimulus. (Gene Ontology, GO_0033762)
glomerular mesangial cell proliferation: EGR1, PDGFRB
  The multiplication or reproduction of glomerular mesangial cells, resulting in the expansion of the population. (Gene Ontology, GO_0072110)
pyrimidine deoxyribonucleoside diphosphate biosynthetic process: CMPK2, DTYMK
  The chemical reactions and pathways resulting in the formation of pyrimidine deoxyribonucleoside diphosphate, a compound consisting of a pyrimidine base linked to a deoxyribose sugar esterified with diphosphate on the sugar. (Gene Ontology, GO_0009197)
microtubule severing: FIGNL2, KATNA1, KATNAL1, SPAST
  The process in which a microtubule is broken down into smaller segments. (Gene Ontology, GO_0051013)
response to L-arginine: CASTOR1, CASTOR2
stereocilium maintenance: CLRN2, TPRN
vitamin A biosynthetic process: BCO1
  The chemical reactions and pathways resulting in the formation of any of the vitamin A compounds, retinol, retinal (retinaldehyde) and retinoic acid. Animals cannot synthesize vitamin A de novo, but form it through oxidative cleavage of carotenoids. (Gene Ontology, GO_0035238)
regulation of mucus secretion: ALOX12B
  Any process that modulates the frequency, rate or extent of the regulated release of mucus from a cell or a tissue. (Gene Ontology, GO_0070255)
inferior endocardial cushion morphogenesis: TGFBR2
regulation of endocrine process: CRHBP
  Any process that modulates the frequency, rate or extent of an endocrine process, a process involving the secretion of or response to endocrine hormones. An endocrine hormone is a hormone released into the circulatory system. (Gene Ontology, GO_0044060)
primary alcohol biosynthetic process: CACNA1H, CYP11B1, CYP11B2, PARK7
  The chemical reactions and pathways resulting in the formation of primary alcohols. A primary alcohol is any alcohol in which a hydroxy group, -OH, is attached to a saturated carbon atom which has either three hydrogen atoms attached to it or only one other carbon atom and two hydrogen atoms attached to it. (Gene Ontology, GO_0034309)
positive regulation of estradiol secretion: CXXC1, CYP19A1
endodermal digestive tract morphogenesis: ID2, SOX17
  The process in which the anatomical structures of the endodermal digestive tract are generated and organized. The endodermal digestive tract includes those portions of the digestive tract that are derived from endoderm. (Gene Ontology, GO_0061031)
regulation of transepithelial transport: ACTG1, CLDN19, CLDN3, POTEF
loop of Henle development: POU3F3, WNT7B
  The process whose specific outcome is the progression of the loop of Henle over time, from its formation to the mature structure. The loop of Henle is a nephron tubule that connects the proximal convoluted tubule to the distal convoluted tubule. (Gene Ontology, GO_0072070)
metanephric capsule development: FOXD1
  The process whose specific outcome is the progression of the metanephric capsule over time, from its formation to the mature structure. The metanephric capsule is the tough fibrous layer surrounding the metanephros, covered in a thick layer of perinephric adipose tissue. It provides some protection from trauma and damage. (Gene Ontology, GO_0072213)
regulation of eosinophil extravasation: PTGER4
  Any process that modulates the frequency, rate or extent of eosinophil extravasation. (Gene Ontology, GO_2000419)
L-lysine catabolic process to acetyl-CoA: PIPOX
  The chemical reactions and pathways resulting in the breakdown of L-lysine into other compounds, including acetyl-CoA. (Gene Ontology, GO_0019474)
regulation protein catabolic process at synapse: RAB26
prostate gland morphogenetic growth: FGFR2
  The differential increase in size or mass of the prostate gland that contributes to the gland attaining its form. (Gene Ontology, GO_0060737)
ventricular cardiac myofibril assembly: MEF2A, PROX1
  The process whose specific outcome is the progression of the ventricular cardiac myofibril over time, from its formation to the mature structure. A cardiac myofibril is a myofibril specific to cardiac muscle cells. (Gene Ontology, GO_0055005)
sulfate assimilation: PAPSS1, PAPSS2
  The pathways by which inorganic sulfate is processed and incorporated into sulfated compounds. (Gene Ontology, GO_0000103)
negative regulation of triglyceride storage: ABHD5, PNPLA2, TREM2
establishment of blood-retinal barrier: CLDN5, MFSD2A
creatinine metabolic process: MMP12
  The chemical reactions and pathways involving creatinine, 2-amino-1,5-dihydro-1-methyl-4H-imidazol-4-one, an end product of creatine metabolism and a normal constituent of urine. (Gene Ontology, GO_0046449)
mesangial cell differentiation: OSR1
  The process in which relatively unspecialized cells acquire specialized structural and/or functional features that characterize the mesangial cells of the kidney as it progresses from its formation to the mature state. (Gene Ontology, GO_0072007)
establishment of RNA localization to telomere: ATM, SERPINA2
N-terminal peptidyl-proline methylation: NTMT1
  The methylation of the N-terminal proline of proteins. (Gene Ontology, GO_0035568)
meiotic telomere clustering: MAJIN, TERB1, TERB2
  The cell cycle process in which the dynamic reorganization of telomeres occurs in early meiotic prophase, during which meiotic chromosome ends are gathered in a bouquet arrangement at the inner surface of the nuclear envelope proximal to the spindle pole body. This plays an important role in homologous chromosome pairing and therefore progression through meiosis. (Gene Ontology, GO_0045141)
pyrimidine ribonucleoside monophosphate biosynthetic process: UMPS
  The chemical reactions and pathways resulting in the formation of pyrimidine ribonucleoside monophosphate, a compound consisting of a pyrimidine base linked to a ribose sugar esterified with phosphate on the sugar. (Gene Ontology, GO_0009174)
